Organism: Homo sapiens
Source: miEAA, miRTarBase mature

microRNAs (63):
- hsa-miR-520e-3p
- hsa-miR-302a-3p
- hsa-miR-92a-3p
- hsa-miR-5193
- hsa-miR-6506-5p
- hsa-miR-6790-3p
- hsa-miR-424-5p
- hsa-miR-20b-5p
- hsa-miR-373-3p
- hsa-miR-6838-5p
- hsa-miR-526b-3p
- hsa-miR-302b-3p
- hsa-miR-4731-5p
- hsa-miR-155-5p
- hsa-miR-1245a
- hsa-miR-1913
- hsa-miR-519d-3p
- hsa-miR-106a-5p
- hsa-miR-520g-3p
- hsa-miR-302e
- hsa-miR-17-5p
- hsa-miR-150-5p
- hsa-miR-497-5p
- hsa-miR-93-5p
- hsa-miR-4290
- hsa-miR-92b-3p
- hsa-miR-106b-5p
- hsa-miR-619-5p
- hsa-miR-16-5p
- hsa-miR-6515-3p
- hsa-miR-18a-3p
- hsa-miR-6821-3p
- hsa-miR-15b-5p
- hsa-miR-302d-3p
- hsa-miR-324-3p
- hsa-miR-6778-3p
- hsa-miR-3686
- hsa-miR-8079
- hsa-miR-5089-5p
- hsa-miR-4667-3p
- hsa-miR-372-3p
- hsa-miR-520b-3p
- hsa-miR-20a-5p
- hsa-miR-512-3p
- hsa-miR-3184-3p
- hsa-miR-455-3p
- hsa-miR-4778-5p
- hsa-miR-5589-5p
- hsa-miR-378a-5p
- hsa-miR-1298-5p
- hsa-miR-186-3p
- hsa-miR-4742-3p
- hsa-miR-4686
- hsa-miR-520h
- hsa-miR-520d-3p
- hsa-miR-520a-3p
- hsa-miR-877-3p
- hsa-miR-6881-3p
- hsa-miR-520c-3p
- hsa-miR-302c-3p
- hsa-miR-15a-5p
- hsa-miR-4279
- hsa-miR-195-5p

microRNA set: EIF2B2
